Gene set: abnormal limb morphology
Species: Mus musculus (genes given as human orthologs)
Database: Harmonizome dataset MPO Gene-Phenotype Associations
Description: any structural anomaly of the projecting paired appendages of an animal trunk, used in particular for movement and grasping; usually denotes the arm and/or legs in mammalian species (Mammalian Phenotype Ontology, MP_0002109)
Link: http://www.informatics.jax.org/searches/Phat.cgi?id=MP:0002109
Set type: phenotype
Association: gene-phenotype associations from phenotyping studies of knockout mice
Measurement: association by various assays depending on phenotype

Genes (510):
ACAN, ACAP3, ACD, ACP5, ACVR1, ADAMTS20, ADAMTS5, ADAMTS6, ADGRF5, AGL, AGPAT2, AGRN, ALDH1A2, ALKBH1, ALX4, AMER1, ANKH, ANO6, APAF1, ARCN1, ARSB, ASCC3, ASPH, ATF2, ATL1,
ATN1, ATP7A, AXIN1, B9D1, B9D2, BAG3, BBS5, BCLAF1, BGN, BHLHA9, BLZF1, BMP4, BMP5, BMP7, BMPER, BMPR1B, BPNT2, C2CD3, CACNA1S, CACNB1, CBFB, CBS, CC2D2A, CCN2, CCN3,
CCNF, CD44, CD47, CDKN1C, CDO1, CHD7, CHKB, CHPF, CHST11, CHST14, CHSY1, CHUK, CLCN7, CLEC16A, CLEC2D, CNN1, COL10A1, COL11A1, COL12A1, COL1A1, COL1A2, COL27A1, COL2A1, COL7A1, COL9A1,
COMP, CPAP, CPLANE1, CRABP2, CREB3L1, CREB3L2, CREBBP, CRIM1, CSF1, CSF1R, CSGALNACT1, CSNK2A1, CST5, CTNNB1, CTSK, CYP26A1, CYP26B1, CYP27B1, CYP51A1, DACT1, DAD1, DHCR7, DISP1, DKK1, DLX5,
DLX6, DMP1, DNAH11, DNAJC24, DNASE1L2, DOCK7, DPH1, DPY19L3, DRD2, DRG2, DUSP3, DYM, DYNC2H1, EBF2, EDA, EDAR, EFNB1, EGFR, EGR2, EIF2AK3, EIF3C, ELMOD1, ELOVL4, ELP1, EN1,
ERRFI1, ESR1, ESR2, ETV5, EVC, EVC2, EVX2, EXT1, FAM151B, FAM20C, FBN1, FBN2, FBXW4, FGF10, FGF18, FGF21, FGF23, FGF8, FGF9, FGFR1, FGFR2, FGFR3, FH, FIGN, FKBP10,
FKBP8, FLNB, FLVCR1, FMN1, FN1, FOS, FOXC1, FRAS1, FREM1, FREM2, FRS2, FRZB, FSHR, FSTL1, FURIN, FUZ, FZD3, GALC, GALNT3, GAS1, GDF11, GDF5, GDF6, GGT1, GHR,
GHRHR, GJA1, GLCE, GLI2, GLI3, GNA11, GNAQ, GNAS, GNPAT, GPC3, GPER1, GPR161, GPR87, GREM1, GRHL2, GRHL3, GRIP1, GSC, GUSB, HAND1, HAND2, HAPLN1, HELLS, HHAT, HIC1,
HIVEP3, HMGA2, HOXA11, HOXA13, HOXC10, HOXC8, HOXD10, HOXD11, HOXD12, HOXD13, HOXD9, HS2ST1, HS6ST1, HSPG2, HUS1, IBSP, IDS, IDUA, IFT122, IFT140, IFT172, IFT25, IFT27, IFT54, IFT57,
IFT80, IFT88, IGF2, IGF2R, IGFALS, IHH, IL10, IL6ST, INPP4B, INPP5D, INPP5E, INTU, IRAK3, IRF6, IRS1, ITGA10, ITGB1, JAG2, JDP2, KAT6B, KCNJ9, KCTD10, KDF1, KIF3A, KIF7,
KIFAP3, KL, KLF10, KRT10, KRT2, KRT5, KRT9, LAMA5, LAMC2, LBR, LBX1, LEP, LEPR, LGI4, LIFR, LIMK2, LMBR1, LMX1B, LNPK, LRP4, LRP5, LRP6, LRRK1, LTA, LTBP1,
MAP1B, MAP4K4, MAPKAPK2, MATN3, MBD4, MC3R, MDGA2, MDM2, MDM4, MECOM, MED1, MED31, MEGF8, MEOX2, MET, MEX3C, MIA3, MIB2, MINDY1, MIR140, MKS1, MMP13, MMP14, MMP16, MMP9,
MSTN, MSX2, MTMR2, MXRA7, MYCN, MYO10, MYSM1, NABP2, NBR1, NCOA6, NFASC, NFXL1, NGFR, NIPBL, NLRP3, NOG, NOS3, NPPC, NPR2, NPR3, NSDHL, NSUN2, NTRK1, NUBP1, OCLN,
OFD1, OSR1, OSTM1, OTOP3, P2RX7, P4HA1, PAPPA2, PAX1, PAX3, PAX9, PBX1, PC, PCOLCE, PCSK5, PDGFRA, PDPK1, PDS5B, PGR, PHEX, PHGDH, PHOSPHO1, PIP4K2B, PITX1, PKD1, PKDCC,
PLAGL1, PLCG2, POR, PORCN, POSTN, PRDM1, PRDM4, PRG4, PRKD3, PRKG2, PRPSAP2, PRRX1, PSEN1, PSTPIP2, PTCH1, PTH, PTH1R, PTHLH, PTK2, PTK7, PTPN11, PTPN2, PTPN6, PTPRE, RAB23,
RAD51D, RAI1, RARA, RBL2, RCAN2, RDH10, RECK, RECQL4, RELA, RETREG3, RFNG, RGS10, RHOBTB3, RIPK4, ROR2, RPGRIP1L, RPL24, RPL27A, RPL38, RPS19, RPS20, RSPO2, RUNX2, RXRA, RYK,
RYR1, S1PR1, SALL1, SALL4, SATB2, SC5D, SCX, SDCCAG8, SFN, SFRP2, SH3GL2, SHH, SIK3, SIRT1, SKI, SLC13A1, SLC25A21, SLC26A2, SLC30A5, SLC35D1, SLC39A1, SLC39A14, SLC39A2, SLC40A1, SLC5A1,
SMAD3, SMO, SMOC1, SMPD3, SOCS2, SOST, SOX11, SOX13, SOX8, SOX9, SP3, SP6, SP7, SP8, SPRED2, SPRY4, SRC, STARD10, STAT1, STIP1, SUMF1, SYK, TBC1D32, TBX15, TBX2,
TBX3, TBX4, TBX5, TBXT, TCF7, TCF7L1, TCIRG1, TCTN1, TCTN2, TDG, TFAP2A, TFAP2B, TGFB2, TGFBR3, THBS1, THBS3, THRA, THRB, TMEM107, TMEM231, TMPO, TNF, TNFAIP1, TNFRSF11A, TNFRSF11B,
TNFSF11, TNNT3, TP53, TP63, TPO, TRAF6, TRIB3, TRIP11, TRPC3, TTBK2, TTC21B, TULP3, TWIST1, TWSG1, UCHL1, VCL, VCP, VDR, VEGFA, VHL, VKORC1, WDPCP, WDR19, WDR35, WNT3,
WNT3A, WNT5A, WNT7A, XIAP, XYLT1, YIPF1, ZBTB16, ZEB1, ZIC2, ZMPSTE24
